Organism: Homo sapiens
Source: Harmonizome dataset JASPAR Predicted Human Transcription Factor Targets 2025
Set type: transcription factor
Association: target gene-transcription factor associations predicted using known transcription factor binding site motifs
Measurement: association by computational motif search

Genes (2500):
TRPM4, EBI3, COL6A1, ELMOD1, ZMYM3, RBFOX3, ATAD3C, STX6, RYR3, MECOM, KCNJ14, SLITRK3, HOXC8, CELF4, FAM241A, CACNG2, PLEKHA4, NR2F1, NPFFR1, KLHDC9, CACNG7, TNR, PRR20E, GABRA3, KMT5C,
CCKBR, SLC39A13-AS1, H4C15, ATP4A, HOXB13, PABPC5, SKOR1, GRIA3, GATA1, PRDM6, CST9, GDF11, NCAPG2, ENHO, PEAK3, ALX4, COMP, SMIM44, PSG8, KCNK3, SOFU1, AHDC1, SH2D2A, CXXC4, G0S2,
PDE4B, ZNF827, ZFHX3, DMKN, SCYGR1, H3C7, TMEM273, PRPF38B, IGSF5, CRYBG2, SV2C, CTNNA1, STRA6, KLK6, TAOK3, OPTN, SMPD4, GAL3ST3, COL8A1, LAMA4, MUC4, SYNGAP1, SULT2B1, MYH11, PRRT4,
MINDY4, RP1L1, PTGIR, GRM6, CLEC12B, CCDC3, EDNRB, OR6V1, KLK5, ZNF536, BCL7A, FBLL1, TREML1, IL11, KLK15, MIURF, TMEM63A, ABCB4, RXFP4, R3HDML, TRIM6-TRIM34, NTNG2, TAC4, ARAP3, MC3R,
NALF1, GPR173, ZNF761, SLC17A7, CLEC4E, LIFR, GLIPR1, PHF21A, RCAN2, ZDHHC3, DGKI, ZFP36, SLC6A4, KCNJ4, NRXN2, GKN1, PILRB, EXOC3L4, PNPT1, CLASP1, SLC25A6, SSC4D, VGLL2, NEFH, PDILT,
SALL2, TENM4, SUOX, CT45A1, NDUFS5, SLC35B2, SBSN, TRH, BLVRB, TNFRSF11B, FAM167B, HOXA6, EIF4A3, SPIB, ZNF565, NUSAP1, LYPD2, EXOC3L2, NPIPA8, STK39, CEACAM20, ZNF846, PDE4C, RFX2, GREM2,
NPIPA2, CEACAM7, RIMBP2, LLGL1, PROP1, HOXB3, HOXB6, SRF, SCRT1, ATG13, DEF8, SPRED1, SRRM5, MAGEA9B, S100A9, PSORS1C1, OCEL1, SPDYE4, CUEDC2, SLC34A2, CDH18, DLX3, METTL21C, TAFAZZIN, CEBPE,
AK3, CEACAM8, LOC112694756, NNMT, CHRNA2, NCCRP1, TIPE3, ATP1A3, TSKS, RTP3, ZFP37, PRSS58, PSG5, SPNS1, CLEC20A, SOX10, CYP27C1, KANSL1, GAA, CERS3, SLC9A1, RORB, SH2D3C, MOGAT1, DDTL,
FSHR, ACOX2, ASPG, ZNF71, MERTK, MAD2L2, UBE2H, BSPH1, IL21R, GDNF, ANGPT4, DLGAP1, SRSF11, KIAA1614, SMCO2, SGK3, GH2, P2RY8, SMTN, NFKBIL1, GSTT2, CCDC9B, DCT, EDIL3, PGC,
CCL26, LINGO4, ZNF493, P3H3, CES3, LHFPL6, CTLA4, SPMIP2, SPDYE8, C1QA, PPP2R1A, ZNF197, XDH, SSC5D, DUSP13B, DUSP13A, FAM25G, HDHD3, HOXC10, RET, LGALS9C, SIX3, CEACAM4, BCL2L2-PABPN1, GNG8,
FRMD4B, BEX2, HJURP, ABCF2, CIROP, ETF1, PSG9, SLC25A21, BUB1B-PAK6, HRC, TMEM239, H2BC6, APOL2, DIPK1C, HNRNPC, LRIG1, CXCL14, RAX2, IPO9, ISY1-RAB43, LGALS3, ATP1A2, MRGPRX3, LOXHD1, GFY,
PTH2, ITPR2, ARHGEF11, SLC5A1, PXMP2, CDCP1, MBD1, CREG2, PDHX, WNT10B, PRNP, NEXMIF, DCLRE1C, TRPV3, AMIGO2, ACO2, DOCK10, VN1R2, SUSD2, FOXL1, PQBP1, FXYD6-FXYD2, HHIPL2, TSC22D3, LRRC40,
SVEP1, RGS18, GRID2, OR52W1, BAZ2B, BATF3, GSX2, MASP1, PRR14L, GGT1, DGKK, BRINP1, TMEM74B, HARBI1, HPS6, ERICH5, PHGDH, ZNF823, SYCP1, SLC2A5, ABCG2, IGFL1, SBK3, MEAK7, TCEAL8,
CDCA8, COX6B1, RHOD, RIT2, ILDR2, MAEL, HPSE2, KCNE1, SOX14, RTN3, FGF22, ETV4, PSD2, SLC24A4, RBM14-RBM4, NEDD9, LRP5, ADIRF, FAM135B, SACK1C, TMEM161A, SFTPA2, ZNF648, PRSS36, ZNF83,
GPR15LG, AK8, POU2AF1, LHX3, AQP7, FAT2, TMSB15C, OPTC, HAUS7, ARTN, STEAP3, PTPRJ, FAM9A, PGA4, PGA5, PSG4, IGSF11, TEX55, CTRB2, BNC2, EDAR, SLC6A20, PLK5, LZTS1, PVALB,
ISX, AIM2, KLK12, BPIFA1, TMEM132B, CFTR, MT2A, OC90, TAX1BP3, POM121L2, CELSR2, ATP2B3, ZNF28, PRRT3, DDX18, GLRA2, STH, PPAN-P2RY11, EPPIN, EPPIN-WFDC6, DNAH3, RARG, KLF11, PARG, PIGU,
CSPG5, PDE6A, KCND1, RPL15, ARHGAP9, AGAP2, PCDH11Y, ADGRB1, PTGES2, TRARG1, PKHD1, CYRIA, MUC22, CCM2, N4BP2L2, HIRA, PPP3CA, KAZN, BSDC1, GJA5, CAPRIN2, POTEF, C2CD4D, BPIFB6, ARPIN-AP3S2,
SLC25A37, MYCBP2, PHGR1, PIK3CB, CACNA1E, POLR1A, PDE4A, SEC11A, SERPINB3, GPR35, PLCB2, GJD3, MTFR1L, DCANP1, CPNE1, ARX, TNPO3, TCEAL6, SIGLEC9, UCMA, SYT9, DOK7, ZNF599, CD79B, UBQLN2,
OLFM1, PMF1-BGLAP, CACNA2D2, SMOX, CHRNA10, RORC, IL36B, BAIAP2, HOXB9, CMKLR1, FABP1, LCN2, TNNI3, ACD, GRAP, ISOC2, NBPF26, MAP3K4-AS1, CCL11, SELENOP, RIPK2, DPYSL2, PNMA2, TMEM160, SCUBE1,
PEX11G, POU2AF3, CKS2, PROC, SEZ6L2, KDELR2, LY6S, HOXD8, KLKB1, TET1, SRMS, ZFPM1, RFT1, MAP3K12, EPX, TRPM7, RNASE12, BMERB1, GJB1, PCDH10, ZBTB2, CLSTN1, MYL4, VCY, ARNT2,
KCNJ18, NPTN, DPYSL4, HSF4, RNF141, TP53INP2, ZNHIT6, RSPH4A, MDGA1, HGD, MYBBP1A, ADIPOQ, PRDM12, PCP4L1, PRLH, PCNX2, FBXW10B, COL9A1, ARID5A, OCIAD1, OR10D3, DIDO1, RAB39B, ATP6V0A2, PPP4R4,
AMPD3, HSD17B14, TPBG, NPY5R, LEMD1, LUZP2, ASB8, ZNF561, PLIN2, OVGP1, TPI1, SEPTIN4, SUPT20HL2, HEMGN, FIGNL2, GIPR, DOLPP1, PRR33, SIGLEC11, MPHOSPH6, MSH5, NPPA, CXCR3, MYL9, ETFB,
KCNS1, TBC1D3G, HRCT1, MAGEC2, MYOC, MALL, ZNF215, SMIM35, RSKR, RHD, PNKD, HES7, ALPK3, PSG7, BIRC7, CRYGN, CAV1, NGF, MOB2, LYZL6, FBXO24, FOXJ1, SH3TC1, A3GALT2, ARHGDIG,
SLC2A7, MPG, FAM209B, GUCA1ANB-GUCA1A, MPZL2, COX11, STXBP4, BGLAP, PA2G4, GSDMD, LFNG, AEBP1, AHNAK, ROBO4, CCDC24, MEGF8, LAGE3, MMP21, RNPEPL1, EPC2, LGALSL, PITPNM1, NKX6-1, CRTC2, RPS3,
SPINK4, SIGLEC10, PLCD4, RECK, PNMA6F, RD3, ADCY7, CORO2B, RRP1B, ADGRD2, CHRFAM7A, TUBA3C, ZNF705D, EDN2, ACTR3C, PTCRA, SRPX2, PCSK2, ZNF707, DIS3L2, LDAF1, NLRP3, CACNA1B, ARHGAP25, NXNL1,
FAM170A, SNAI3, CD5, CRYBA4, EFEMP2, KCNK13, XAF1, HSBP1L1, TSC22D4, ALOXE3, DGCR6L, ENKUR, GRID1, GNB5, DSC3, ZFR2, SYNE3, RXRA, SLC25A23, SLC15A3, GAD2, IQGAP3, DKK3, MUSTN1, CYP11A1,
ONECUT1, TEX13B, MYO1D, DAGLA, TMEM170A, GABRB3, ADAM18, SIGLEC12, MMP1, SERPINB4, DDO, LBX1, IRX3, ITGAX, ST20-MTHFS, HGFAC, FLNA, PTH1R, MROH2A, RBMY1D, CORO7-PAM16, SIRPA, AKR1C8, RBAK-RBAKDN, RHBG,
CLDN14, BANF1, JAKMIP2, PATE1, SRGAP2, XIRP1, PLEKHG3, CA8, STPG3, RCN3, OGA, NOL3, CCIN, CFC1, AXL, FEM1B, RIIAD1, HTR1A, SHISAL2A, IGFBP6, PCDH11X, SLC30A10, CAPN9, AASS, TFAP2E,
SCARF1, IDI2, SYF2, ZNF860, RBM23, EHMT2, TACR2, LDB2, WFIKKN2, KLHDC7B, COL24A1, KIAA1210, NLRP5, LZTS2, FLNC, PXDNL, TNS2, NPIPA3, CCDC28B, LTBP3, SEC14L3, NLRP2B, HID1, NAT8, ARPP19,
SOX5, CRTAC1, CRCT1, ATP2B4, RANBP10, EOLA1, CCNE2, SGTB, CFB, ARPC4-TTLL3, ZNF600, NPHP4, CNKSR3, SH3BGRL, SMIM39, FGFBP3, DHDH, ZNF202, CCL2, NAV2, EPM2AIP1, CDPF1, ZNF319, SCART1, OR1L3,
ANGPTL7, PRDX5, RNF225, SPATA32, KMT2A, CLIP4, SERPINB7, CCDC177, PPP1R14A, SLC48A1, TRNP1, TTF2, CDHR1, ZNF32, SERPINA6, URI1, RAB1A, RBFOX1, UPK1B, FKBP10, PHLDA3, HMGCS2, NAPSA, AKR1B10, LGALS12,
PLPPR2, TAS2R3, NHLRC1, WDTC1, SCGB1C2, MRGPRE, BCL11B, GCNT2, A2M, SFTPC, ATAT1, TFPT, NANOS2, KCNH1, FNDC5, ENTPD3, CHCT1, TBC1D12, COL11A1, GIT1, MEPCE, ZNF160, TFEB, PCDH1, TP53TG5,
SHISA4, OR2I1, OTOS, PLA2G4B, METAP1, BAHD1, TSPYL1, SULT2A1, ZFP82, DCAF8L1, LENEP, AGFG2, PRPF4, ST8SIA4, APBB2, TMEM33, DNAJB1, SP8, ALPP, PAGE1, SMIM38, TPPP2, TSPAN11, MBD6, FBXW7,
ANAPC5, CT47B1, USP50, PRDM5, RBL1, YPEL4, ADGRA2, LINS1, ZNF528, SLC7A14, DESI2, MUC5AC, HDHD5, NUF2, NOTCH2NLC, NAB2, CLN6, CTSA, RNF222, ACSL1, DLK1, FBXL6, UNC13D, TRIM52, CD47,
RBMS2, TMX1, SYNGR3, PRKCA, GUCY1A1, SGIP1, GRID2IP, MEIOSIN, SPDYE12, NLRP8, GPR137, LMOD2, CNTNAP1, RNF183, LYAR, SQSTM1, CTDSPL, ENTHD1, FGF10, RESP18, LCN10, SCYL1, KCNMB1, TMA7B, GNB3,
CIMAP2, ASMTL, NUPR1, CD8B2, DUT-AS1, TFF1, ZMAT1, SH3D19, ZNF888, PDZD7, LINGO1, TNRC18, NIM1K, STAC, MED8, CSGALNACT1, CYP11B2, PCOLCE2, KLHL22, KLRG1, USH1C, RASGRF1, SLC39A3, SLC25A47, SEMA3D,
AVPR2, SHD, TBC1D24, GDPD3, MYLK2, ZNF677, GPRC5B, RAB3IL1, HMCN2, PSG2, PLAAT2, PEMT, TRIM63, SH2D6, LAX1, PPP1R1B, GPKOW, ERLN, LGALS7B, NDFIP1, TSPAN32, IFITM10, EXTL1, RNPC3, EVPLL,
DNM1, TRAK1, LGR6, PLCXD1, SLC45A1, VWA7, SIGLEC6, KBTBD6, PLEKHN1, PSMB8, VTN, SLC2A4RG, TMPRSS4, CD2, CES5A, NTMT1, PCDH9, UBE2J2, ARPC3, SLC7A4, ARL8A, CSNK2A2, SLC9A7, IKBKE, OR2AT4,
MARCHF1, DOK4, NPDC1, GAS2L3, APLNR, CDH5, ENPP7, CA7, PRAF2, POLR3GL, ANKRD34A, CORIN, TLX1, MUSK, IQSEC3, CA9, TMC6, PLEKHH1, CHIT1, CPT1C, AKT3, TRMO, TMEM176B, ARHGAP35, PLCB3,
ZSCAN4, FSTL3, GNG3, FGF1, ABCC1, ZBTB47, RAB11FIP5, DNMT3A, ZNF883, CELA3A, BEX5, SCYGR2, UBXN6, ESRP1, FAIM2, SPACA6, SLC27A5, HDDC3, MRPL24, IFT57, PGA3, TUBA3E, DRP2, AMBP, TUFM,
GAS2L1, EPN1, CXXC1, EEPD1, RFX1, B2M, FAM180A, IRF9, ADAMTSL4-AS2, CALHM3, LDLR, UNCX, MUC17, TEX26, FAAP100, PRUNE2, CD244, PNMA6E, SPADH, SEL1L3, OR2V2, GNRH2, DEFB1, PGAP3, ZNF879,
CEP70, FIBCD1, KCNC2, MOSPD1, FAM110A, GPAA1, CABP7, DSTYK, LRRC61, RGPD1, CPPED1, CSF2, ATP6V1C2, PITPNA, GSTT4, ECEL1, LY6G6F, CD300C, CORO1C, SMCO3, ABRA, RPE65, KLK11, MSANTD4, CCDC33,
ATXN1, DNAJC13, PRRC2C, SAA2, CARMIL2, HPN, SLCO4A1, HSD17B4, PRKCD, KRTCAP3, TBC1D21, EEF1G, PWWP2A, ZNF784, KMT2E, SMAD3, FAM236C, NPRL2, UTP11, HNF1A, MKLN1, BPTF, SPI1, CDR2, C1QTNF5,
ELOVL6, TCEAL5, YIF1B, RHCG, SHOX, PIK3R6, SIGLEC8, SLC6A19, TFR2, KCNK16, NLE1, GFAP, GTPBP2, MAD2L1BP, TEDC2, PLVAP, BCL2L10, OSBPL9, SUZ12, ZNF799, UBP1, NDUFA2, BCR, GPAT2, GSTM2,
TRIM75, GABBR2, MUCL3, KCNK10, ZNF142, NR4A1AS, FCRL3, TMEM63C, STARD10, ADH1A, PDE6H, ZNF454, PNPO, ZNF611, CORO6, NBPF20, CHRNB4, UBQLN4, ASCC2, RYR1, MEIKIN, ABHD2, CXCL1, HLA-DQB2, RPL29,
RNF7, GPHA2, ACSM2B, UBTD1, ZNF683, ASIC1, ZNF44, NPRL3, THAP12, CHD8, CSDC2, MARS1, SSRP1, NID2, BEST2, CXCR2, ULK3, PMEL, RBMY1J, CRMP1, TEX13A, ACBD4, TACR3, RAET1E, BLTP3B,
ABCB10, HOXA3, SPIN4, CORO2A, CAVIN3, CCT3, TP53AIP1, FGD2, IQCJ-SCHIP1, FUCA1, SPRY4, CRH, TAS2R16, GGTA1, KRT36, ARHGEF4, KCNIP1, SLCO1A2, ZNF583, SLAMF8, SUMO2, FAH, NLRP12, KMT2D, PSME4,
ACYP2, PRRX2, TCP10L, FAM20C, LTF, CYTL1, NT5DC2, MYOZ3, ABCC6, NRN1L, SOAT2, LILRB2, BCL6, SHISAL1, LTB, GNAT1, TRIM14, ADH7, STMN2, PNMA1, PGAP6, FCER1G, GCG, RABL2A, KRTDAP,
PDLIM2, ACBD6, FOXP3, EMC3, MX2, DRGX, CST1, HES2, ESPN, SEMA4D, HSPA12A, CDH15, CFAP144, POTEE, ABHD4, ZNF727, TMPRSS9, MLH1, NUMB, TUBA4B, BRINP2, CORT, KCNMB3, LTBR, FBXW12,
LRP2, SLPI, ZNF117, ERV3-1, ANAPC15, MOGAT3, HERPUD1, VSIR, NRXN3, CXCR5, RAPGEF4, NARS1, DAB2IP, TMEM240, SMIM12, ST6GALNAC6, ACAD9, OR2AP1, TAB1, DHRS13, SH2B2, KCNG4, LIMS2, GRIN2C, MAB21L1,
NCKAP5L, PSG3, UBE2Z, B3GAT2, IFIT2, WNK4, ZP3, CNPPD1, CCRL2, PRR9, IFIT1B, HOOK2, GLYATL1, TVP23C-CDRT4, PLCXD2, POMC, PLA2G4D, SPATA2, KCNK2, MIA3, HCN3, TRPM8, CELA1, NFAM1, ITGAV,
DCDC2C, COL6A6, ARPC2, LRRN2, MKNK1, MOB3C, TRMU, SNX33, IFT52, DACT3, DEK, GCSAM, NINJ2, MNDA, LGALS1, OR2Y1, SLC29A1, PKMYT1, CDH8, DGAT1, TNFRSF10B, SHANK1, WDR86, SLC16A14, CFAP46,
ZNF540, CDX2, ST7L, OXLD1, MRLN, OIP5, LTBP1, ALKBH6, FGF11, ADCY8, TRIM73, CFAP57, MEIG1, GOLT1A, DENND3, CHD4, NEMF, MYOM3, ULBP3, RAB33A, FLII, SMIM3, MLDHR, COL27A1, AEN,
LIMD1, RBBP8NL, TEX29, MBIP, BPNT1, DRD4, TM4SF18, BSX, RGS7BP, OR5AU1, SLCO1B3-SLCO1B7, RDH8, TBXAS1, UPF3A, RAB40C, TRPM2, STOX2, SLC10A3, EIF4EBP2, BCL3, P2RX7, CLCF1, OTUD3, TIPE1, MAP4,
ZNF740, CTPS1, SEC14L2, CLK3, MRS2, ZKSCAN5, CYSRT1, PKNOX2, PHYHD1, LMOD1, MEGF10, SHC4, SUSD5, CCSER1, RTL1, DTX1, GPX7, LGI3, TMEM272, S100A11, SP100, ZNF395, ZNF530, SPMIP3, PRDM11,
HLA-C, TLCD4, PPP1R17, FAIM, TTC1, RACK1, CD38, IL1RAPL2, ODAD3, ACOD1, ELL, CASP8AP2, RNASEL, HYI, S1PR3, EDNRA, METTL1, ZC3H12A, RHBDF2, PCDHGC4, LHX5, OR52E4, WNT7B, PANK1, CSMD3,
ATOSA, RMND5B, ERBIN, KCNN4, ZNF697, TEX54, PDIA2, CDK6, B3GALT1, DCXR, ART5, SHISA2, SLC6A17, RBM12, TFIP11, CABP5, WASHC1, RAB3B, RGL3, TM7SF2, PELI3, PRSS51, PRPF31, NEUROG3, FAM76B,
INPP5J, PAGE4, SP140L, GABRG1, SMCO4, GALNT18, SIMC1, CGB1, MIB2, MEA1, ZNF726, GORASP1, P3H4, NXPE1, CNOT6, KNCN, TRIOBP, TRIM67, ADAMTS16, PSG6, DUSP29, MCOLN2, FDXR, UBIAD1, SLC34A3,
KRTAP5-11, CDC26, SSBP3, OR11G2, JDP2, TMF1, PALM, ZNF132, CD2BP2, CEACAM5, EGFL8, CST4, PTPRA, MMP26, PRB4, S100A8, MSL3, LGI2, RNF4, ATL1, NKX3-1, MTRES1, CFAP44, KLK4, DEFB125,
ABITRAM, ADSS1, SBDS, RHOXF2B, HELLS, KRTAP5-2, ANXA8L1, ZGLP1, ASGR1, CST2, NUBP2, FBXL3, AREG, OR1L4, GPR20, SYNC, NPIPB7, CXCL10, ANO1, GCDH, ARL17B, CIMIP1, FRA10AC1, CYREN, ACSM5,
CALCA, NPBWR1, POLGARF, PIK3R3, SCAI, NT5C1B-RDH14, RASSF3, ZFHX4, LRRC43, FCMR, PITRM1, GPHRA, AGA-DT, ZBTB26, OBSCN, BTNL2, AK1, HEATR3, PCDHGA5, SMAD9, GRK1, BOLA2B, DENND2A, CX3CL1, CT45A8,
CATIP, SPPL3, SH3GL1, MRPL45, PEBP1, VSIG10, ASF1B, IL3RA, HMGN3, MYZAP, CTNNB1, OR2T5, USP33, RARRES2, CARMIL3, PINX1, C1QTNF1, MTCH1, SLC4A10, EBF1, NCOA2, NTF4, PHKG1, RBM42, RALB,
DHRS4L2, WNT9A, FOXA3, ADCY1, CPA5, TOMM5, OST4, CENPL, SLC25A14, TMED6, DYNLT1, ZNF181, GRM5, MYH3, SHLD3, PTPRS, TMEM201, COMT, CSRP3, CPVL, PKN1, ACTRT2, KRTAP11-1, S100A14, PRKCSH,
SSX1, ABCA2, AKR1D1, GBP6, TSPY10, CD2AP, MTMR7, CHAF1B, KRTAP22-2, ACAN, CCDC85B, C2CD5, RASAL3, SPTBN4, CABLES1, ZNF467, ZBTB49, TBC1D14, CLEC4F, IRGQ, CTIF, HSD17B2, LRRC9, VGLL4, GRIK1,
PKLR, TGFA, SBF2, PTN, SCYGR5, VPS9D1, ARHGEF25, STAT5A, GUCA2B, TACR1, GNA12, FMOD, RINT1, CRX, STUB1, LMO2, GAL3ST4, VPS26C, GPR141, DEFB121, DDI2, TENM2, ZFP62, GPR37L1, TBC1D32,
SERPINA1, PHLDB3, PITX1, FOXE1, TRIM45, FTCD, MAGI3, IGDCC4, PRPS2, LARP1, COL6A5, AKT1, PKD2L1, PROCA1, CTCF, GPR84, CDH12, THAP9, BAIAP2L2, KRIT1, ANKIB1, ZNF772, PLA2G15, VDR, ALLC,
ARHGAP23, TLR9, FAXC, CAPN2, DMPK, CEP128, SDHAF1, SDHB, CHST1, DISP2, CCR7, KLHL26, TMEM121, FAM171B, NPAS4, TMEM205, GPR61, APOBEC3D, LZTS3, GIPC1, DOK2, RABEP1, ARIH1, LCN15, PRSS53,
PIAS1, KNDC1, IFI30, CDK5RAP3, MOSPD2, ZNF276, ADGRF5, INA, RASSF6, CD300LF, DSCAML1, STK25, SPTBN1, QTMAN, CCL13, RBM15, PSMD5, NME5, DELE1, CLSPN, OR6Q1, PATL2, MRPS10, ZFYVE26, ZNF552,
ISLR, ZNF471, CASTOR1, PANX1, ADRA1B, ASPDH, JOSD2, GLMN, PRSS8, SHKBP1, ANO3, SDR39U1, CD80, OR4N5, SYT13, HEMK1, RASD2, ZW10, KLRC4, POLK, ARF3, APOOL, KIF2B, CHD6, GDAP1,
WNT2B, PCSK6, CLU, DALRD3, TARDBP, SULT1C4, PIRT, VIL1, PTDSS2, KDM7A, CDRT15, HCRTR1, ALOX15B, SLC12A3, SCML1, SFTA2, FRMD6, ITPR3, GLYATL2, CADM1, WDR19, MN1, UAP1, MYEOV, ANXA6,
EPB42, NT5E, RAMP1, IL10, CERS6, BCAP31, APOBEC3B, SPNS2, PGLS, DIPK2A, ISM1, ZNF837, PPM1L, DPP7, SPHKAP, LITAF, IL17RC, CCDC188, OSBPL7, FCER2, S1PR4, SLC13A4, TBC1D28, KRT85, S100A4,
S100A3, HSD11B1, SCN5A, MAGIX, FAM217A, HINT1, FITM2, KDSR, MAL2, SLC49A4, SH2B1, NEURL4, TNFRSF25, RSPH6A, TAF11L7, HDGFL2, PRR15L, OR6B3, CATSPERZ, ZKSCAN4, RAP2A, PGM2L1, IQCF2, TENT5A, VTI1A,
ZAP70, LRRC18, RPL34, FBXO41, BOLL, PRX, SNAP29, PRPF19, PYCARD, NRIP1, NISCH, CD7, SLC26A4, FRG1, KCNJ11, NPSR1, TEX13C, PDZK1, RPS6KA2, ADH6, CAMTA2, ETV3L, GTPBP10, SERPINA3, ADAM11,
TSNAXIP1, NLGN4Y, KRTCAP2, TRIM46, CLEC4M, MYO7A, MAP1LC3B, LDLRAD2, GPR150, DNAJB7, ISM2, DUS1L, PLCG2, ADO, ZDHHC6, FERD3L, PLXNB3, MCF2L, EHD3, CAPN14, SCAF4, ZNF526, SH3RF1, NDRG1, PCBD1,
ROM1, GBP1, CYP4A11, ASXL2, B3GNT2, TMEM235, TMEM53, DYNLL2, CCL22, ABI3, GVQW3, ATP8B2, MYOG, AQP12A, ATP7B, SACK1H, CPED1, H2AC11, PHPT1, MRPL41, PITPNM2, ZNF581, ZNF580, CDYL, MISP,
ZNF443, IP6K3, SRL, CCL21, GRIFIN, HCFC1R1, MYH6, RNF214, SKAP2, RNF39, SPG11, ZBTB20, ADCYAP1, DPF3, MGMT, S100A1, PLA2G4E, SPIN2B, GMNN, MMP24, TSPAN2, AURKC, HYCC1, NHERF1, PRKD1,
ETNPPL, ZDHHC21, TAS2R60, OR52B6, KLHL21, GPR78, ADCY6, ECSIT, ADAT3, PLTP, RALGAPB, GDF7, LILRA6, CFAP157, SFXN3, SLC29A4, SHOC1, CDKN2B, NODAL, NAA30, TRIM56, UBE2C, ZSWIM9, TLE2, MPPED1,
TNS4, CTRL, INSC, OR52N2, TP53RK, LITAFD, COA7, RFPL3, DISP1, VMA21, NDN, KY, MYBPC3, CTSZ, HOXC11, TMEM184A, TARP, DNAH5, PPP1R3E, MADD, CD70, CCDC187, BCKDK, MPO, GPR108,
LIM2, JAGN1, MTX1, AKNAD1, CLCC1, IL7R, RBMY1B, IMPDH2, NUDT3, XBP1, TNFRSF10A, CACYBP, NUTF2, RLN3, ZNF366, VWC2L, GLS2, AHSG, DERL2, NKX1-2, SIRT6, ANKRD24, VGLL1, SMTNL2, CLN8,
ENGASE, PIP5KL1, TXNDC15, MRM1, FHL2, RCSD1, TUFT1, HBD, IGF2BP2, SKA3, MRPL57, PLS3, EVX1, CMKLR2, SELENBP1, AP1B1, ITIH6, ADM5, JUN, PLA2G6, OR2T2, FOS, DPY19L1, IFNL4, PCOLCE,
TMEM140, OGDHL, MAPK8, FOXL2NB, SS18, FUT2, LPAR5, VLDLR, THOC3, LHX2, BSN, RBM34, MIDEAS, KLK10, DET1, KIF6, FZR1, ZNF469, GINS1, ABHD12, GRIN2A, LRRC75B, SCP2D1, SAMD4A, FEV,
NLRC5, HCRT, SLC35G5, CD247, GPM6A, RPL28, TULP2, STK16, GLB1L, NAMPT, TSC22D1, CCDC42, ZBTB7C, TMEM184B, ELF5, DNAAF3, DENND1B, MUC1, SCNN1A, WDR44, MBNL3, SLC67A1, UBE2T, SAT2, UNC5CL,
SPACDR, EHD1, ARGLU1, SLC33A2, AGXT, RNF103, RAPGEF3, FOXL3, VCP, RASGRP1, NUDT22, BEND2, KPNA7, HDGFL3, WFDC10B, PADI4, DLL1, MIOX, PLCD3, CGB5, TRIP12, EHBP1L1, EID2, IYD, THRA,
SYPL1, ELAPOR1, SLU7, PTTG1, PTGS1, NDRG2, CELA2A, KDM5C, PTPRN, PATE3, TMEM130, FKBP4, PID1, LCNL1, IGSF8, PTCD2, CPNE6, DAND5, ZNF593, RAB8B, KLRC4-KLRK1, IKZF1, AQP6, FAM131A, VEGFC,
SCGB1D1, PFKFB4, EMC6, ZNF85, LZTFL1, CAMSAP2, SPATA22, CX3CR1, HECTD3, ZNF417, GMFG, RSL24D1, TCP11L1, ADA2, TBC1D26, IGF1R, STON1-GTF2A1L, ZBTB7A, EPHB1, CCAR2, CASP14, CEP19, CDK5R1, PHYHIP, KTN1,
POU5F1B, EIF1AD, PSORS1C2, LRCOL1, SPMAP2, CCDC154, SELPLG, MMEL1, GRM7, NHERF2, GALNT17, OTOP2, PCNX4, VTCN1, SORBS2, NIBAN1, TLR5, ADGRG7, PPFIA2, KLHL3, RPL5, SMIM7, DDX56, ANO6, ST6GALNAC1,
PSTPIP2, KRT6A, IQCF5, EFR3B, PCLO, SYN2, PMAIP1, SNAI2, NPAS1, ADARB2, S100P, BRD1, DEFB115, BHLHE23, STX1B, CBARP, SORL1, ARL11, PTPN23, PTPN20, B3GNT7, ZNF416, ATG16L2, ARPC1A, EMILIN1,
CYP21A2, NSMCE4A, NFX1, MTHFD2, CACNA2D1, KCNJ5, KLF17, SLC1A2, CDKN1B, EML1, CHCHD10, SLC45A2, KRT18, TPST1, CACNA1S, HECA, CNDP1, ST3GAL1, PPA2, CER1, SLC24A5, ARFRP1, IL2RG, PEDS1, BCLAF3,
CACNA1F, NPR1, LLGL2, RSPO4, BBOX1, PLBD1, AIRIM, FABP7, DDX11, NPY4R2, SLC10A7, NGB, IRS1, CRELD1, MGRN1, GPR4, HMGXB4, CAND2, INPP4B, BACC1, SELENOW, CAMK2B, NLRX1, TXN2, THOC5,
ASAP2, CSTB, PABIR2, LRRC3C, CCL4L2, GGCX, LRRC8C-DT, PTGDR, INSL3, TBC1D8, CNOT11, ARHGAP27, TRAF6, RAG1, PLAT, MBOAT2, FSCN3, S100A7, LDLRAD1, ZBED2, SNRPD2, STMND1, PODN, DNAJC7, RPRD1B,
SLC18A2, PDE10A, RPRM, PHKA2, NDFIP2, TTC5, ANKK1, BRIP1, TSPYL6, ZNF878, CFAP58, FAM237B, CASQ2, WNK3, MSLN, SLC25A18, MTA1, TTC22, SSBP2, ATG14, YES1, GAN, EVI5L, NAGLU, AQP10,
ZNF256, PRICKLE1, FCRL6, RRAD, DNAJC5, RNASE1, RAB8A, SPSB4, TIMM10B, ARFIP2, VSIG2, SCN9A, EGF, RGL4, ATP6V1F, PRAMEF33, AP2A1, BICDL1, CADPS, CHRDL2, TMEM100, PLA2G4F, KRTAP10-11, ANAPC4, TMC2,
DGKG, SMIM8, LINC02210-CRHR1, AP1M1, PBDC1, ZFC3H1, GPR17, C1QL4, XPNPEP2, SNTB1, CUBN, SYCE2, BOK, DMRT1, HAX1, CIB1, TREX1, MUC5B, GPR119, CHAMP1, FAM43A, CELSR3, ANP32A, CSAD, ODR4,
GSTM1, GSTM5, TGM1, SYT12, HBS1L, PSMB1, TRIM43B, ASAP3, COL7A1, NKAIN3, FCN1, CDK14, CDIP1, TPR, BCL2L12, PLAG1, PAQR7, PRSS2, ASIC4, EFNA3, MSANTD2, POLD4, HUS1, MAGEA10, ISLR2,
CSNK1E, FYTTD1, RAVER2, CEACAM16, CCDC93, MARCHF6, SCRN2, ABAT, PTAR1, PPP1R9B, QPRT, CST8, COLQ, COXFA4L2, CYB5D1, VCPIP1, MTLN, HHATL, ZNF75D, ZNF449, ACKR1, ATP5PD, SIGLEC7, CCDC137, EPS8L3,
GIGYF1, ATF5, MZT2A, ARFGEF2, MUC20, SMYD4, GNPTAB, NACC1, CLN3, TMEM38A, TFF2, PLA2G3, SKIC8, PTCHD1, HIVEP1, SLC50A1, PDRG1, FPR2, WDR18, KCNC1, NKX2-1, NAP1L1, PYDC1, KRTAP10-12, FBF1,
RNF43, CPA4, APOL4, SIX5, ATP11A, TMEM179B, EML2, OR7A17, RABGEF1, SRGAP2C, PTK2, YWHAZ, MID2, TIMCC, ACSS2, CFP, DNHD1, MROH2B, CNTNAP3, DHX33, PHF1, PRR30, CLDN7, RNASE10, WNT8A,
DTNA, RBM46, PET117, THEM5, RAC2, NR3C1, MCCD1, NAPRT, AGER, NKX3-2, SNAPC2, FECH, TSTD1, SYCP2L, SPIN2A, SLC25A5, CERK, GPD1, CDHR3, ATXN7L1, FABP12, PSMB2, PCCB, NOL10, KLHL1,
SLC16A12, SPATS1, FGF5, FNDC11, CEL, ITFG2, OR2T3, CYP2F1, DYDC1, UTP25, MAP9, CDH23, ZBTB39, PCYT1B, RNF228, RAD21L1, IFT25, SPTSSB, COLEC11, TEKTIP1, CTRB1, ADGRG6, JAKMIP3, MPIG6B, RABEP2,
SS18L2, UBA5, TMED1, USP9X, HOXC4, PARD6A, MAPRE2, ZNF684, CLTCL1, PLPPR3, TLE6, RCOR1, KLHL14, KLF8, KLHL25, CAMKV, DCDC2B, H2AB2, CIMAP1C, CAPZA2, STK32C, RAB11FIP3, TRDMT1, GNB1L, RTL10

Gene set: ZNF768
zinc finger protein 768.  (NCBI Entrez Gene Database, 79724)
Link: https://ncbi.nlm.nih.gov/gene/79724
